Organism: Homo sapiens
Source: miEAA, GO Annotations indirect mature

microRNAs (3):
- hsa-miR-335-5p
- hsa-miR-22-3p
- hsa-miR-488-3p

microRNA set: regulation of appetite (GO:0032098)
